Organism: Danio rerio
Source: Gene Ontology annotations
Aspect: biological process
Evidence codes: IEA electronic annotation; ISS sequence or structural similarity

Genes annotated directly (1):
- pkd2 (polycystic kidney disease 2): involved in, ISS

Genes annotated directly: involved in, IEA (7):
stk3, tp53, tp63, trpm1a, trpm1b, trpm3, trpm7

Further genes annotated to more specific terms (19):
- crtc1a (CREB regulated transcription coactivator 1a)
- evlb (Enah/Vasp-like b)
- samhd1a (SAM domain and HD domain 1a)
- atp5if1a (ATP synthase inhibitory factor subunit 1a)
- atp5if1b (ATP synthase inhibitory factor subunit 1b)
- trpm2 (transient receptor potential cation channel, subfamily M, member 2)
- crtc1b (CREB regulated transcription coactivator 1b)
- usp16 (ubiquitin specific peptidase 16)
- aldh9a1a.1 (aldehyde dehydrogenase 9 family, member A1a, tandem duplicate 1)
- cbr4 (carbonyl reductase 4)
- tdo2b (tryptophan 2,3-dioxygenase b)
- tdo2a (tryptophan 2,3-dioxygenase a)
- farsa (phenylalanyl-tRNA synthetase subunit alpha)
- nudt21 (nudix hydrolase 21)
- aldh9a1b (aldehyde dehydrogenase 9 family, member A1b)
- uox (urate oxidase)
- crtc3 (CREB regulated transcription coactivator 3)
- crtc2 (CREB regulated transcription coactivator 2)
- cpsf6 (cleavage and polyadenylation specific factor 6)

GO term: protein tetramerization
The formation of a protein tetramer, a macromolecular structure consisting of four noncovalently associated identical or nonidentical subunits.
Identifier: GO:0051262
Synonyms: protein tetramer assembly; protein tetramer biosynthesis; protein tetramer biosynthetic process; protein tetramer formation
Parent terms: is a protein complex oligomerization
Child terms with annotated genes: protein homotetramerization (15); protein heterotetramerization (5)
